Curated gene-disease associations, DisGeNET
Organism: Homo sapiens

Stocco dos Santos syndrome: SHROOM4
Stomach Diseases: ANXA1, GCG
Stomatocytosis Result: RHAG, SLC2A1, PIEZO1
Stomatognathic Diseases: FGF3, FADD
Stomatognathic System Abnormalities: RUNX2
Stormorken Syndrome: STIM1, ORAI1
Strawberry nevus of skin: FLT4
Stress Disorders, Traumatic: CACNA1C
Striatal Degeneration, Autosomal Dominant: PDE8B
Striate palmoplantar keratoderma: DSG1, DSP, KRT1
Striatonigral Degeneration: COQ2
Striatonigral Degeneration, Infantile, Mitochondrial: ATP6
Stridor: GSTP1, IL4
Stromal Dystrophies, Corneal: VSX1
Strudwick syndrome: COL2A1
Stupor: TRH
Sturge-Weber Syndrome: GNAQ, RASA1
Stuttering: CNTNAP2
Stuttering, Acquired: CNTNAP2
Stuttering, Adult: CNTNAP2
Stuttering, Childhood: CNTNAP2
Stuttering, Developmental: CNTNAP2
Stuttering, Familial Persistent 1: AP4E1, CNTNAP2
Stuve-Wiedemann dysplasia: LIFR
Subaortic stenosis: POMC
Subcapsular cataract: ABHD12
Subclinical Seizure: KCNT1
Subclinical hypothyroidism: TSHR
Subcortical Vascular Dementia: SDHAF1
Subcutaneous panniculitis-like T-cell lymphoma: HAVCR2
Submucous cleft of hard palate: UBB, GRHL3
Submucous cleft palate: UBB, MED12, GRHL3
Succedaneous Teeth, Agenesis Of: WNT10A
Succinate-coenzyme Q reductase deficiency: SDHB
Succinyl-CoA:3-oxoacid CoA transferase deficiency: OXCT1
Sucrase-isomaltase deficiency, congenital: SI
Sudden Infant Death with Dysgenesis of the Testes Syndrome: TSPYL1
Sulfatidosis, Juvenile, Austin Type: SUMF1
Sulfite oxidase deficiency: SUOX
Sulfocysteinuria: SUOX
